LRRC32 (Homo sapiens): relations recorded in curated interaction databases

LRRC32 interacts with CANT1 (BioGRID) [PMID 33961781]; CBFB (BioGRID) [PMID 33961781]; CNPY3 (BioGRID) [PMID 33961781]; DAD1 (BioGRID) [PMID 33961781]; DCP2 (IntAct/BioGRID) [PMID 28514442, 33961781]; ECE1 (BioGRID) [PMID 33961781]; ERVMER34-1 (BioGRID) [PMID 33961781]; FMOD (BioGRID) [PMID 33961781]; HLA-C (BioGRID) [PMID 33961781]; HSPA5 (IntAct/BioGRID) [PMID 28514442, 33961781]; ITGB8 (BioGRID) [PMID 33961781]; LEMD3 (IntAct/BioGRID) [PMID 28514442]; MAGT1 (BioGRID) [PMID 33961781]; NAGPA (BioGRID) [PMID 33961781]; PPM1B (BioGRID) [PMID 33961781]; RPN1 (BioGRID) [PMID 33961781]; RTN4R (BioGRID) [PMID 33961781]; SLC16A10 (IntAct/BioGRID) [PMID 28514442, 33961781]; SLC39A10 (BioGRID) [PMID 33961781]; SMPD2 (IntAct/BioGRID) [PMID 28514442, 33961781]; STAT3 (IntAct/BioGRID) [PMID 28514442, 33961781]; STK11IP (IntAct/BioGRID) [PMID 28514442, 33961781]; TGFB1 (IntAct/DIP/BioGRID) [PMID 19651619, 28514442, 33961781]; TMEM11 (IntAct/BioGRID) [PMID 28514442]; TNFRSF10D (BioGRID) [PMID 33961781].
LRRC32 interacts with TRIM54 (IntAct) [PMID 31391242]; ZDHHC6 (IntAct/BioGRID) [PMID 28514442, 33961781].